microRNA: hsa-miR-410-3p
Species: Homo sapiens
Database: ENCORI (starBase), predicted sites supported by Argonaute CLIP-seq

Targets (2469):
ARL5A, RALYL, ICE2, LCORL, MKRN3, CREBL2, ANKRD12, ZNG1F, PRSS23, TTC33, PGM2L1, SOCS3, PCDH7, ATAD2, KLHL13, SOX7, EDEM1, TNRC6C, KCTD2, ADGRL2, NOX4, TAOK1, ELOVL7, CRNKL1, U2SURP,
ARPP21, KLHL4, SELENOI, STOM, TMX3, RHOB, CD109, KLF3, KDM7A, MEGF9, CPEB4, RCAN1, UBE2I, ZNF146, KIF1B, WDR3, MIGA1, AQP1, FRMD6, CETN3, KLHL8, PCMTD2, FAM43A, CANX, GLI3,
FOXO1, EPS15, PCDHA8, RCC2, ADAMTS1, GRK3, ZKSCAN1, STK38L, ABLIM3, DUSP2, NEGR1, KLHL7, CEP57L1, STK17B, CDC27, SRSF11, KDM5A, MTERF1, SEL1L, ZNF765, SP3, ATP11C, CD46, SESN3, PCDHA9,
HNRNPC, ACBD3, CDC37L1, SNX16, MAPK8, CRIM1, UFL1, RAB6A, EP300, PSMC2, CD2AP, CMBL, CITED2, TRAF6, GXYLT1, F3, WNT5A, SERINC3, LYSMD3, UBXN4, BCLAF1, EEF2K, CALM1, CSGALNACT2, WIPI1,
WTAP, DESI2, INSIG2, AHSG, GDPD1, COMT, DNAAF5, TET3, TMEM128, TMED7, RIMKLB, COL5A1, PDXDC1, IDI1, SART3, RND3, GPATCH2, SPCS3, POLR2F, KRIT1, UBE2L3, IRF9, EPHA4, IRS1, MCMBP,
MAPK1, BDNF, COPB1, CDK17, MBD2, TP53, UBN2, PDPK1, PPM1D, AC027644.4, NKIRAS2, TMEM39A, NADK2, SLFN5, DLD, AUTS2, ARRDC3, SLC4A7, TEK, PTCH1, DNM1L, WDR43, PNRC1, IFIT5, SP4,
DCAF17, DGKI, PKN2, AC008695.1, SMAD2, SOCS5, GTF3C2, NR3C1, FOXO3, ASXL2, ACSL6, EPS8, SETD5, FOSB, TMEM109, FHDC1, RBM12, BLZF1, USP6NL, RPS6KA3, SLC25A36, MXRA7, RABEP1, VAMP4, TIPRL,
TLE4, RRAS2, UNC13B, JCAD, DICER1, PTGS2, ABI2, PAIP2, RFTN2, RECQL, UBE2Q1, PABIR2, SCN2A, SLC38A1, SELENOK, PCDHGB5, HEG1, MAP3K20, QKI, SCAF4, USP48, PDHX, UBE2W, ZEB1, GPCPD1,
AL355312.5, MDM2, KPNA6, DCAF7, NRXN3, SPART, TNS3, MALT1, NABP1, ARHGEF10L, SMC5, C4orf33, CD55, HOOK3, AP000295.1, COL8A1, COL4A5, ZDHHC23, PELI1, SNX3, IGFBP7, TSC22D1, TNFRSF10B, SAV1, PCDHGA9,
RO60, RLIM, ATAD5, HNRNPAB, MECP2, PPIL1, F2RL1, PTP4A1, GPR37, CMTR2, PHF6, CHL1, CTNND1, NPR3, IMPACT, SVIP, SLMAP, MAP4K3, LMO4, MBNL1, CELF2, PRRC2C, HOXA3, EPDR1, PPP1R2,
KDM2A, ZNF484, CDK2AP2, BCOR, GALNT7, SMC2, CCT2, PROCR, PROSER1, PM20D2, NR2C2, POU2F1, ZNHIT6, HOXD3, AGL, NRCAM, EFR3A, VPS13D, CLASP1, TFAP2A, LDHA, SPIN4, LMBR1, CD9, RSBN1,
PDK1, MED26, B4GALT6, TENT5A, MKRN1, SEMA3C, BMP6, PLXND1, RERE, GALNT5, CDC50A, RHOU, PKD1, EDEM3, CPD, PPIL4, BAZ2B, PCDHGA12, CPED1, TGIF2, BLTP1, ZDHHC8, GPR180, CALCR, CCDC186,
LDLRAD4, GRIA2, STXBP5, SLC25A22, CLK1, NSUN3, MRPS6, TNFRSF21, MAGEE1, NEK7, ZNF529, TMEM170A, ELOA, TBX18, DST, L3HYPDH, PWWP2A, BNIP3, SHANK3, TCERG1, SLC26A2, MCC, PAG1, TM4SF18, PIK3C2A,
SRSF3, HOMER2, RAPGEF6, ZNF786, XPO4, BZW1, TTLL7, FERMT2, SOCS4, FMN2, ZNF337, NRXN1, PGK1, ADAMTS5, VEZF1, KBTBD8, TGIF1, ARHGEF40, GHITM, ATP8A1, CSRNP3, PCDHA13, ARHGEF12, AEBP2, SCARB2,
EXTL2, APAF1, GPX8, LMBRD2, ZNF384, EREG, ARFGEF2, SCRN3, SURF4, TYMS, TM4SF1, MAF, LRRC40, KIFAP3, E2F3, TUT4, LUC7L2, ZNF304, KCNC2, LMBRD1, STRN3, DENND4C, ATP2B4, ST13, YIPF6,
CMIP, SREK1IP1, MESD, CREBRF, PEX11B, SLC2A13, LIN9, ZNF362, PPP1R15A, CDH8, SYNCRIP, SNRK, IKZF4, EGLN1, DIXDC1, CTTN, CTDSPL2, ERRFI1, AK3, CDH2, EXOC8, UHRF2, LSM14A, G2E3, TRUB1,
ZNF326, PTPN12, ZBTB41, ACKR3, EXTL3, NCKAP5, UBR1, PLCB1, ISCA1, PTPRK, COPS8, TENM3, LPGAT1, CGGBP1, RMND5A, LDB3, USP45, PTPN13, NUP133, GABRB3, ARHGAP20, RAB6B, DNAJB4, NFE2L2, COQ10B,
TTC28, RNF41, ZC3H7B, TACC1, VPS4B, IGF2BP1, KIDINS220, ZDHHC5, SAMD12, RPS6KB1, FGF2, HYCC1, POLK, FAR1, ZNF543, SLC9A6, GNG12, SLC20A1, CAV2, MSH2, TRIP11, ARHGAP12, SEPTIN9, RREB1, CNTNAP1,
MAFK, LAMP2, PREPL, PFDN4, RBL2, CAMK2N1, TMEM123, SLC20A2, NBDY, GHR, EPCAM, SPTLC1, TSPAN13, DNMBP, CD200R1, PCDHA12, ST8SIA4, CRLF3, TMEM182, DOCK10, DUSP1, SIVA1, LPIN2, ZNF274, DDX55,
HERPUD1, MN1, DNAJC13, ARCN1, PPAT, SLC5A3, RBFOX1, PCDHA3, DCP2, FEM1B, ARID2, JMY, ZIC5, TPM3, ITGB8, ARFGEF1, PCDHGC5, FAM222A, KIRREL1, PIKFYVE, RBM48, PRKAR2B, GOLM2, PDHA1, TPR,
WDR26, GAD1, ARID1B, NHLRC3, TTBK2, AC068831.6, FBXO45, KCMF1, CD59, ACADSB, ZNF175, MTR, PJA2, TTC5, TMEM170B, RCOR1, CMTM3, AGPAT5, FBRS, ARID3B, MTDH, ELMOD2, PAXIP1, SRSF10, UBE2D1,
ZDHHC2, SRPX, ASF1A, PRKAB2, PGAP1, FBXO21, MRGBP, PPP4R3A, USP13, EAF1, MTX2, CHEK1, HUWE1, SRP72, TRIM23, THOC2, CAND1, MYOF, CDKN2B, CALU, SYNJ1, TFPI2, CBR4, MAP3K1, PRP4K,
MTMR6, PRC1, ALDH6A1, CSF1, RAB4A, GOPC, NHLRC2, DSG2, PPP1R12A, STT3B, AIDA, PARVA, ETF1, ATP2A2, GLRX5, MOB4, FAT4, AMD1, POGLUT3, SCN9A, ATRX, KMT2D, MTX3, SLC15A4, RECK,
C1QBP, MAP9, HNRNPF, CPNE8, LPP, ATP6AP2, SLC7A11, ATE1, PCDHGC4, UHMK1, SUV39H2, GFM1, CBX4, NOP58, POMP, SLC7A1, SLC4A10, FJX1, DUS4L-BCAP29, ZFYVE16, MACC1, SV2B, CCDC144A, CDH11, ZBTB20,
ARFGAP3, EPB41L4A, LIN28B, ZBTB11, TLCD4, SLC40A1, LBR, ZNF460, G3BP2, PREX1, ASCC3, ZNF25, MPHOSPH10, SPTBN1, CD69, MED23, TGFBR2, SNX2, CCDC82, ETS1, GABPA, LPCAT4, IBTK, SLC30A6, ALDH1B1,
SSR3, HMGB1, ASF1B, PLXNA2, RDH14, ZNF680, FAM171B, ARHGAP11A, NUMB, FBXL17, TRAM2, CCNA2, CERK, ZNF275, SEPTIN11, VSTM2A, WWC2, HHIP, ACTN1, GATA2, NPAT, SLK, IQSEC1, EVI5, NIPBL,
FAF2, NOLC1, MAN1A1, RUFY2, ITPRID2, ZWINT, RABGGTB, PCDHA2, KIF11, RBAK, TAX1BP1, LEPROT, C5orf24, HLF, BSDC1, ARF6, PCDHGA6, TOPORS, IDH1, LYST, HELLS, FERRY3, REEP5, MAP3K3, DYRK1A,
AFDN, KMT5B, MSANTD4, KLHL5, SLC25A25, ACIN1, TFDP1, IPPK, PLEKHG1, PARD6G, RPS6KC1, ENAH, TMEM14A, CDK14, ZNF706, EIF1AD, ANKRD1, PUM2, CD53, RCOR3, SETD3, IRF4, ZBTB34, CHD1, DIRAS2,
SAR1B, PNMA1, ZBTB5, CDC42EP3, YME1L1, AL136295.1, C9orf40, CISD1, LRRC58, PPM1A, C2orf69, TNS1, MVK, MTURN, GOLIM4, DIP2C, SLX4, SLC39A6, HNRNPA3, KCTD16, KAT6A, DCBLD2, TRIM4, PHF12, HERC4,
HIVEP1, CADM2, CDS2, CSNK2A1, ENDOD1, FAM76B, EPHA5, ENSA, TMED5, EPB41L5, ENTPD7, KIF3B, PBRM1, AKIRIN1, OSBPL8, ENC1, METAP2, SMAD3, SIX4, RBM41, ITM2B, AL136295.4, SOX4, LMO2, FAM135A,
TKFC, TP53INP1, CDCA4, NEXN, CREB5, HAPSTR1, ASB7, ASAP2, BTF3, TCF7L2, DORIP1, NPHP3-ACAD11, FOXF1, COL15A1, MTPN, ST6GALNAC3, PPM1K, H2AZ2, PNPLA8, CSDE1, SNTB1, DDX17, TMEM106B, MDN1, DIMT1,
IFNAR2, CTSL, MOB1B, CEP97, IQGAP1, SNX25, SETD2, MOSPD2, ARL4C, MTRR, PHACTR4, MAPRE1, CREBBP, AFF1, ERLIN2, USP46, ZZZ3, YTHDF3, EEA1, TWSG1, SOX5, TTC7B, ATG4C, FOXP1, CYP4V2,
ARSB, NRP1, SMC1A, RNF214, POLR3B, CUL3, GLUL, DHX37, MGAT4A, HAS2, KPNA5, RNF138, HBP1, MLX, WDR20, NKTR, YWHAG, ABHD18, KIAA0232, ARL5B, RNMT, FSTL1, SMARCA1, MBNL2, BCL9L,
SACS, SHISA5, CDK19, ZBTB44, MGP, ZNF805, SGK3, TANC1, BAZ2A, NCK1, APPL1, CPSF2, OSBPL3, RNF11, AC132217.2, ZC3HAV1L, AP1AR, NFATC3, PHF20, INTS14, STAT1, IREB2, MMP14, NDRG4, POLR2K,
NDFIP1, MYO6, STARD13, ZFX, KLF7, MTARC1, ITM2A, PANX1, TRIM55, IL10RB, MEAF6, PREX2, PAFAH1B1, RAP1B, NRARP, FAM120A, FHL1, ACSL3, CALCRL, USP24, GLCE, CBX3, MAL2, RNPEP, NCOA4,
EIF4G2, FAM20B, ARID5B, PEG3, BASP1, SDHAF4, ZC3H12C, ZNF711, PCDHGA8, PANK1, SEC22C, QSER1, BCAT1, IL1RAP, RAB11FIP1, CCL20, AC005192.1, PCDHAC2, IPMK, CASP2, VCL, TTYH3, SUSD6, ZBTB8A, DKK1,
AC098850.3, PCDH10, PPFIBP1, FGB, ZBTB6, NEK4, CPSF6, ZNF28, DHX36, SHCBP1, DYNC2LI1, PDCD4, SOX9, YWHAB, SMNDC1, THRAP3, PAQR3, TM9SF3, THUMPD1, RNF2, ATL2, MAP3K2, DHX40, PRR12, RFC3,
ING3, SPRY4, DSCC1, ACYP1, NIN, TMEM33, AP5M1, LIFR, PPM1B, NDUFA5, YRDC, ACTN4, MRPL17, NSFL1C, LPCAT2, RGS1, DMXL1, IL15RA, NDUFS1, SYNJ2BP, TOB1, ACSL4, XIAP, SMAD4, MED6,
PDK4, TNFSF9, TUBB6, COPB2, EFCAB14, TTC21B, BIRC3, EYA4, SOWAHA, SLC17A6, CNEP1R1, ACSS2, PRDM2, UBL3, MTMR9, NANP, KPNA4, SLC71A2, RBM22, SNRPF, ZNF800, TTC9, SOS1, PALM2AKAP2, YOD1,
KCNIP4, NUCLEOLIN, TRNT1, MAFG, KTN1, PDZD8, GNB2, BLOC1S5, ANLN, STAG2, ABRAXAS1, TPBG, CDON, RPS10-NUDT3, LRRFIP2, PTPN14, ZNRF2, E2F7, BRD1, TCEANC2, PPIP5K2, UPRT, ANKRD9, SH3PXD2A, MSI2,
STK26, TMED2, RICTOR, CXXC5, RAB11FIP2, SLC25A40, BLOC1S6, PLEKHB2, SPCS2, ETNK1, ANKRD17, TMF1, GASK1B, C1orf198, FAM3C, ZNF24, BCAS2, UACA, ARIH1, TNFSF11, SLC30A7, FAM13B, GALK2, ESM1, TMC7,
NUDT3, NETO1, HECTD2, RBM26, SCYL2, EXOC5, CDC42, FAM174A, GAN, WDR72, MED13L, H3-3B, TRPS1, BTG2, L3MBTL3, FAM168B, PTPN4, PYCR2, RAB18, SPARCL1, CYP1B1, SMIM12, FBN2, GNAI1, MMD,
CTTNBP2NL, RFX7, DCAF12, UBN1, MTF2, ACADM, CLDND1, ZNF721, BMI1, FBXL16, TOR1AIP1, LASP1, RNF38, NEMF, NCAM2, RNF4, CUL5, ZFP36L2, PTPN11, ZNF253, ONECUT2, CD58, TASOR2, ACTR10, KIAA1586,
ROBO1, ABRACL, RIMOC1, RB1, TENT2, NIPA1, U2AF2, PCDHGA1, TGM2, TMEM167A, DNAJC24, PDCD10, SLCO1A2, KBTBD3, KLHDC2, LARP1, TRMT61A, TMED10, GABRA4, UAP1, SLC39A10, NF1, FEZ2, LIMD1, FRYL,
ADH5, AFF4, PHF8, RAP1A, NCBP2, PCDHGB2, DENR, SLBP, CDK5R1, CTHRC1, RC3H2, MCM10, SAMD8, HS3ST3B1, TRAPPC8, ACLY, BMPR2, MYCT1, NUFIP2, CAAP1, NCBP3, ALDH3A2, MEX3A, ODC1, PDGFRA,
MEF2A, CLDN1, ADIPOR2, IPCEF1, SSBP2, NUDCD2, NCEH1, ABHD2, FKTN, CHD2, ATP8B2, AL135905.2, EPAS1, TAF3, LRIG3, UQCRB, VPS37A, CD200, CDH17, CRTC2, MOSMO, LAPTM4A, TM9SF1, WDR11, DCUN1D2,
SMARCAD1, SLC1A2, PDGFB, RCN2, RAPH1, ITPRIPL2, STK35, CMPK1, ABCC5, TGFBR3, DDX3X, AVL9, YTHDC2, COL5A2, HEXIM1, PPP1CB, RGS4, MED13, FGFR1, TRPC1, PRTG, FAM217B, TMEM65, DCPH1, SLAIN2,
ATP1B2, NR1D2, CHPT1, OTUD4, TMEM161B, PDGFC, MRTFB, EPB41L1, MZT1, TRIM25, MAP4K4, INHBB, SH3GL3, HDGFL3, HIVEP2, MTBP, POLR3F, RBM12B, BAG4, C21orf91, C1orf35, BNIP2, USP44, CD44, TRIAP1,
CXCR4, OXCT1, FBXO33, STC1, YAP1, NR2F2, MICU2, ITGA4, ZNF207, GLRB, TNRC18, PTK2, BCAP29, CERS2, TUSC3, SRP14, NDUFC1, LRP11, WDR36, FRY, BLOC1S4, NR4A3, SLC25A24, ZMYND8, ARID1A,
SVEP1, PLAGL2, PRDM1, PRPF40A, MAPRE2, AHI1, GMFB, ALG9, RBPJ, CAPRIN1, KLHL9, CCSER2, PRKAA2, NUS1, SRPRA, GDAP1, EGFR, CLTC, NFKBIA, CYB561D1, C22orf39, RGS5, CEP55, QDPR, KDM3B,
FZD8, MTHFD2, MYCN, IGF2, C5orf15, ZFAND5, SLC11A2, CARD8, ZC3H7A, INSR, METTL9, GADD45A, CCNY, MEX3C, STXBP3, FCHO2, NUP160, SLC46A3, PLN, PTPRJ, TBX3, SMAD7, CCNB1, ALG10B, CDK1,
SPOPL, UBXN7, HNRNPA2B1, SLC16A1, KLHL24, DHX9, WDR7, WASF3, KITLG, ZC3H15, USO1, ATG16L1, CXCL8, PTEN, IKZF5, SORT1, MKLN1, IER3IP1, GLS, RORA, SLC7A2, LYSMD2, CCPG1, ERBB4, ATP2B1,
PCDHA5, KLF6, LUC7L, RNF44, SMG1, RAB3IP, MED14, SLC25A5, EIF1AX, PEX2, CTBS, UBE4A, SLIT3, ACER3, NALCN, BHLHE40, C1D, ABHD17B, DCAF8, POGZ, NARS1, BTG3, PCDHGA10, SLC35F5, RGS17,
ACOT7, TAF1, BMAL1, CDYL, WIPF1, GJA1, GOLGA4, SWAP70, TBL1XR1, EZR, FBLN2, MRPL43, CCN3, CGN, RAB2B, AUH, HERC3, CA2, FBXW2, CKAP2, KIF20A, DGKE, ANKRD13C, TWF1, TARS1,
CCDC126, SNX13, ABCA10, ZNF292, SON, NAV1, ULK1, TMOD3, PRKAR1A, PPARGC1B, PTN, CEP85L, PSME4, ERBIN, SPRED1, STAT3, NCAPG, RLIG1, SELENOT, NCOA2, RPRD1A, ZNF827, RSBN1L, WASL, PIP4P2,
TMEM131L, DDX5, GIGYF2, VEPH1, EIF2AK2, HHEX, BICD2, CEBPD, ERC1, HOOK1, TRA2B, KLF5, ID2, HEXA, STAG1, RAPGEF2, CREBZF, IRF2BP2, LMAN1, BIRC6, IGF1, WASF1, GSKIP, RUNX1T1, MINDY2,
CEBPB, RAD23B, FMC1-LUC7L2, NCOA3, SATB1, FAM76A, SLC6A15, MORC3, ITCH, PLAU, NDFIP2, CHST15, GABARAPL1, EIF2A, FBXL3, CCT6A, RFK, RPL17-C18orf32, KDR, DNAJB14, PTAR1, UBE2Z, KLHL28, LIPA, FNDC3B,
PAWR, HP1BP3, GOLT1B, TAF9B, GCLM, APCDD1, OXSR1, ASAP1, INPP4A, PCDHGB4, PIK3AP1, TPD52, EDN1, SBNO1, SNIP1, ZNF264, SLC35G2, ALDH2, ZDHHC7, NBN, HRH1, PTK2B, CEMIP2, SH3GLB1, MPZL2,
SLC9A7, UFM1, DZIP1, PALLD, USP25, EIF4B, BAZ1B, EMC7, PTPRG, SERBP1, SKA2, GLIS3, DOCK4, KIF21A, SRD5A1, TOMM5, MACROH2A1, YIPF4, CREB3L2, GPR21, EYA3, EPG5, DDHD2, CLPX, ERGIC2,
CLOCK, CRKL, PAXBP1, ZBTB10, PLSCR4, CCNT2, VPS13A, RNF144B, YPEL5, CORO1C, IRAK3, GMPS, HOXA5, TM2D2, SRSF4, CNN3, TANK, MIB1, FMR1, AC118553.2, HOXA13, SARAF, SKIL, TMED4, CDC23,
ZDBF2, PCDHA4, TRAPPC3, SLC7A6, ATP11A, SRSF2, PNMA2, PLEKHA1, BLTP2, KIF3A, DPYSL2, ERG, DEPDC1, WWC3, SERP1, NSD3, SRSF1, ZNF697, CD93, STOX2, SYF2, HOMER1, SLC30A1, PCDHGA11, VMP1,
YAF2, PCDHB14, NOTCH2, CCNE2, CNOT1, UBA6, CRK, SCML1, SORL1, CTDSP2, TENT4A, PCDHGA3, IGF1R, FAM177A1, LIN54, WAPL, ARF4, CENPQ, ZBED11, GPN3, PLAG1, ZFHX3, SSH2, ZDHHC17, UTRN,
STK39, ANKS1B, PMEPA1, NUDT15, BCL2, TCP11L2, BNIP3L, PIK3IP1, NPNT, AGFG2, PTPRB, PHTF2, MTMR12, ERI2, CHD9, RETREG3, SLC39A14, OPN3, ZNF235, UBXN2B, TMEM267, SNAI2, ZEB2, PURB, SNAPC3,
SYPL1, SGPL1, ELL2, NFAT5, NEXMIF, CXCL1, HIF1A, MTMR10, PI15, CAST, PLCL1, BRWD3, CCN2, APIP, PPP6R3, KCTD12, TNKS2, GAB1, KCNK1, VEGFA, IKZF2, ATAD1, MEA1, ACTR6, KRABD4,
GAPVD1, USP33, CD81, TET2, PHF5A, C18orf32, SERPINB9, CENPN, SOCS1, TMTC3, UBQLN1, CPNE3, RGMB, SPDL1, BAHD1, ZNF626, CEBPA, CDK6, PCDHGB7, ELF1, ESYT2, CCSAP, DPP9, MET, TFPI,
IPO8, GLCCI1, GNB5, TMEM181, TSC22D3, DCAF13, SEC23A, LPL, ERMP1, SCAMP1, ELF2, MFSD6, VPS13C, SRP9, COL12A1, NAMPT, CNOT6, TMEM9B, KCNJ3, LEPR, DUSP10, CLDN12, BMP2, PCNP, MTAP,
DOCK9, CYTH3, STX16, VMA21, RRAGD, SF3B1, SNX1, FILIP1, ARHGAP29, ABCD3, ASNSD1, HSPH1, MCAM, DIP2A, DNAJA2, OTUD6B, ERCC4, B3GLCT, PIM1, SLF2, HOXB3, DPY19L1, DYRK2, PIK3R1, CYTIP,
MARS2, FSTL3, HAUS8, TMEM38B, MTCH2, NOTCH1, PCDHA1, SAMTOR, FAM8A1, DYNC1LI2, B4GALT5, DDAH1, FAM111A, PCDHGB3, ABL2, CAMSAP2, WASHC4, GNPNAT1, MMP16, SLC2A1, ZC2HC1A, N4BP2, GLUD1, TMEM245, SERTAD2,
PON2, EPHB4, SLC16A14, SPAG16, MYO9A, SNAP23, KBTBD11-OT1, TNFRSF11B, DCTN6, PTPRC, VPS36, RRP15, HIPK3, NAP1L2, MGA, PURA, HMGXB4, NUP50, FOXJ2, PCDHA6, XRCC5, NRP2, UBE2J1, SLC44A5, MACIR,
PLCG2, HMGA2, CBLN4, RABGEF1, KDELR2, EARS2, ATP1A1, RAB23, MAPKAP1, SPCS1, SFXN1, MEGF10, CUL4B, NUDCD1, MME, ITPR1, KATNAL1, ALAS1, E2F5, TENT4B, FHIP1A, ATG12, TTC39C, GPD2, PRLR,
RANBP1, SRGN, WDR47, HS2ST1, C2orf68, ATP6V1G1, PRPF18, AHCTF1, SYBU, STK4, ZBTB4, SIKE1, SLC6A6, SCFD1, PEX5L, LMNB1, AL138752.2, ELOVL2, ZBTB33, GNG2, ERI1, TPX2, LATS2, AHR, HMGN1,
WSB1, GLIPR1, TRIM22, GNG5, NIPSNAP3B, PRKD1, NCOA6, FBXO28, SMIM3, LIN7C, FBXO30, DCP1A, PDE7B, PRKD3, PKD2, CDK2, PERP, APLP2, DIDO1, CLIP4, GSK3B, ACAP2, CXCL5, KLF9, METRNL,
RCHY1, NUP153, THAP5, RUFY3, SECISBP2L, INO80D, CCND2, PIAS3, SLC25A27, ARHGEF26, CHML, OTULINL, HSPA4L, ATP13A3, DTNA, AFF3, CEP170B, TCAIM, STC2, MIER1, MSL2, CCNG2, CCDC90B, EIF3J, ESR1,
TAB2, BBX, NOL9, ZNF367, UBR3, TPP1, DEK, LNPK, LGR4, RNF111, BMPR1A, CCDC127, JAG1, GOLPH3, RSF1, LNPEP, CSTF1, PPTC7, MACF1, HPDL, TPD52L2, ZNF772, SHROOM3, AFTPH, PAFAH1B2,
SEC23B, IFNAR1, AKAP12, ADAM10, SERPINB5, APPBP2, MYH9, AKIRIN2, CCDC18, GNL3, ATN1, SERINC1, AQR, GCH1, VPS26A, PRNP, CCDC88A, IL1R1, BKGD, RYBP, PTMA, PRPS2, PCDHAC1, RHOBTB3, RRM2B,
PAPPA, CENPK, NFIA, HK2, NOM1, ANKRD46, DCLRE1A, HACE1, ADAM9, TRIM36, KLHL15, PDLIM5, MRPL42, SMAD6, ETS2, CNOT4, TOP2A, ARRDC4, PDE12, MEX3B, ZFAND1, ARHGAP18, C9orf72, TRMT112, PCMTD1,
C1GALT1, KDM3A, GINS1, ADM, TCF12, FGD4, CAV1, MEF2D, HERC2, NLK, HNRNPH3, STAU2, KRAS, RGCC, SNTB2, BBS7, XPOT, BAG2, ANXA1, PARG, SLC12A2, DYNLT3, ZFPM2, USF3, VPS41,
AC099850.2, TIMM10B, TTC3, MCFD2, PCGF5, EIF5A2, PCDHGB1, WDR82, RDH11, ANKRD11, ZBTB39, NFKBIZ, PHF3, ZNF185, DIO2, KMT2C, MLLT1, HDAC1, ELAVL2, RNF19A, EIF2S3, CHSY1, RASSF8, C17orf58, EPHA2,
CA8, SOS2, AJUBA, COPS7B, CDC123, ZNF493, NECTIN3, PIGK, TSNAX, SMAD5, PTGR3, RPL38, VGLL3, FECH, SHC3, TSHZ1, OSTF1, DIPK2A, TOP1, EID1, TRIM45, GTF2A1, CCND1, TNFRSF10D, ZNF248,
SLC19A2, SVIL, UNKL, SLC35B4, P2RY1, NFE2L3, PHYHIPL, LRRC57, BRWD1, SEMA5A, CBL, GCFC2, PUM3, DTL, PPP1R8, DLGAP5, RAMAC, PDCL, CALD1, REST, SEH1L, TRIM24, ZNF217, VEGFC, DDX3Y,
ZNF518B, LRP8, PLSCR1, SLAMF6, PPP4R2, ATF2, RBM39, ARHGEF7, SH3BGRL, SEC23IP, HIPK1, TPI1, ZNF780A, ANKRD10, PAPSS1, TMED8, RAB8B, CCP110, MCL1, SLC44A1, PDPN, BPNT2, CASD1, SEPTIN2, PRKCD,
FBXL12, TRAPPC2, SMCHD1, MITD1, DAPK1, ZNF562, DLGAP1, HTRA2, ENOPH1, LONRF1, CRYBG1, CBR1, KHSRP, ARFIP1, CDK4, PCID2, DPY19L3, TNKS, ZHX3, AP4E1, CPEB3, DNMT3A, FKBP14, BRD7, ZNF148,
PCDHGA7, HOXA11, TEAD1, PCDHA10, SGCB, GLO1, DNAJC10, TPPP, ZFP36, MYNN, BOLA3, STAM2, UFC1, RBM8A, SAP130, PTGFRN, VAMP2, ZFHX4, PICALM, DTD2, MYO5A, MAP3K12, KDM6A, TRIM65, KDM5B,
G3BP1, HLTF, ZNF609, LRP6, ARL13B, NDST1, ARFGEF3, MYLIP, PPP2R5E, PPP1R14C, PPP3R1, EMC6, KCNMA1, SNRPC, GFPT1, MEF2C, ARHGAP5, GBE1, FHIP2A, ANKRA2, STX12, USP15, SNX5, FRS2, NDN,
IFRD1, ABCA1, RPL37, ESRRG, LMO3, GNA13, CDV3, PGM2, RDX, PLEKHF2, ERCC6, NCKAP1, RNF14, RALGDS, PCDHA11, DNAJC6, TNRC6B, MASTL, RAB10, API5, HMBOX1, ZNF506, ROR1, RP2, REEP3,
ZNF776, EML1, GDI2, PTPRM, MBD6, WRN, DOK6, DNMT1, SPTSSA, FLT1, SERPINE2, ETV3, PCDHA7, TOMM20, LDLR, NEDD1, LCOR, ZNF33A, CERS6, JARID2, LOX, IFT80, PCDHGA5, LIPG, FNBP1L,
PER3, GRHL1, SNX9, RAB12, MAML1, ARHGEF10, ZNF644, PMP2, CBFB, CPOX, SLC38A2, PSMD11, CFL2, NUB1, ITGAV, ZBTB18, DEPDC1B, RIN2, RNF217, PCDHGC3, TSPAN12, LMNB2, PSAT1, ZNF516, SPRTN,
RIC1, MATR3, ZNF117, PAM, DBT, NREP, NOL4L, PCNX1, ADPGK, CEP120, H1-0, GPATCH2L, MBLAC2, KATNBL1, BTBD1, RAB40B, PPP1R15B, ME2, ELMOD1, FLRT2, HSDL1, RAI14, PCDHGB6, AKT3, NR4A2,
ARHGAP21, TASOR, ARPP19, NCBP1, IQCB1, RAPGEF5, PROSER3, IER5, RAB32, CCN1, RTN4, TMCC1, APBB2, PDE3A, ERO1A, MAP4K5, TRIOBP, CEP85, HELZ, TULP4, CFAP97, ARL2BP, CDKN2A, PRKAA1, ITGB5,
ZNF587, TRAF5, PDE5A, AMMECR1, SMG8, ZSCAN12, PSAP, CNIH1, NAPB, ELK4, IRS2, DNAJB9, SP1, PDE4B, DENND5B, CLINT1, IRF8, CNPY2, JAK2, KLF10, PMAIP1, AL445524.2, XRN1, TFAM, HDAC9,
PLPP3, HNRNPA0, THBS1, FAM241A, ISOC1, SPAG9, DPY19L4, ADIPOR1, UGCG, ELK3, GNPDA2, SLC71A1, CMTM6, KIF5C, FZD3, ZMYND19, ZFP37, PSD3, UBA2, PTBP1, FBXO11, PDE4D, ASXL1, RAB5A, RAB11A,
HOXB8, WEE1, SEC24A, TRIM44, PLCL2, DUSP11, CD164, TBX5, CRAMP1, TMEM268, CERT1, NIPAL3, ASB3, SYNPO2, ZDHHC21, TBC1D9, KIF2A, CALCOCO2, ALCAM, NTN4, DAAM1, IARS2, MYEF2, SNX27, STEAP2,
NFIB, TMEM64, PARD6B, B3GNT2, ZNF302, TXNIP, SNRNP48, ZNF507, SEPTIN10, TTC14, IKBIP, TMX1, PHF2, RIT1, BCL11A, TOR1AIP2, STX11, ACTR3, GNB4, TES, STRN, UTP23, MATCAP2, IWS1, OSTM1,
SHOC2, MAP2, FZD6, CCDC47, FIGN, RBFOX2, ZNF451, RAI1, ATP5MG, DENND10, PEA15, TXNRD1, ANXA5, ABHD13, MMS22L, ARMCX1, PPFIA1, EIF3E, TRIM2, ASPH, MAT2A, MYO1B, AP001931.2, RAB1A, ZNF770,
PRKACB, PPP3CA, PKIA, PDP1, FMNL2, LEMD3, YIPF5, ZNF791, AMER2, HSPA13, ACVR2B, RHEB, SAXO6, COL4A1, CCNG1, GUCY1B1, ZNF736, SEC11A, QTRT2, TRIM33, FAM91A1, SEPHS1, MEX3D, AFAP1, RHOBTB1,
SLC25A3, ZNF714, CXADR, SLC7A5, RRAGC, PPP2CA, FKBP1A, CXCL12, CSNK1G3, PRXL2A, ATP6V1B2, OAZ1, TIMP2, MPC1, ASPHD2, ATP9A, ZNF267, SLC1A3, USP37, LAMC1, MLLT11, SASH1, GRPEL2, CEP290, ZSWIM6,
RAB21, NKAPD1, PKP2, PROX1, HTATIP2, ZC3H6, CLIC4, NUDT19, RTN1, NEDD4, SLC30A9, WWC1, IPO11, SLC4A1AP, SYPL2, USP31, DSP, PTBP3, NPPB, INSIG1, RBM7, TMOD2, SHISAL1, FLCN, PHF20L1,
RINT1, GDA, LEPROTL1, N4BP2L2, TNPO1, HNRNPU, TCF4, PUS7L, PI4K2B, CD47, NMD3, WNT5B, ADGRF5, EFNB2, EDIL3, VCAN, PCDHGA4, ROCK2, ANKIB1, CPEB2, PLOD2, SGPP1, IL6ST, ARID4B, HSPB8,
HSBP1, ABCA5, SPAG1, DRAM1, SH3RF3, ZNF652, PRRX1, MINPP1, HNRNPLL, CHIC1, PPP1R14B, TMEM184C, XPO7, PCDHGA2, LAPTM4B, CIPC, ANAPC16, HIBADH, CLASP2
